Set: rassf6
Species: Homo sapiens
Database: Harmonizome dataset GeneRIF Biological Term Annotations
Description: Ras association (RalGDS/AF-6) domain family member 6. This gene encodes a member of the Ras-association domain family (RASSF). Members of this family form the core of a highly conserved tumor suppressor network, the Salvador-Warts-Hippo (SWH) pathway. The protein encoded by this gene is a Ras effector protein that induces apoptosis. A genomic region containing this gene has been linked to susceptibility to viral bronchiolitis. Alternative splicing results in multiple transcript variants and protein isoforms. [provided by RefSeq, Jul 2012] (NCBI Entrez Gene Database, 166824)
Set type: biological term
Association: gene-biological term associations from literature-supported statements describing functions of genes
Measurement: association by literature curation

Genes (6):
- MDM2 (MDM2 proto-oncogene)
- RASSF10 (Ras association domain family member 10)
- RASSF5 (Ras association domain family member 5)
- RASSF6 (Ras association domain family member 6)
- RASSF7 (Ras association domain family member 7)
- TP53 (tumor protein p53)
